Organism: Candida albicans SC5314
Source: Gene Ontology annotations
Aspect: biological process
Evidence codes: IBA biological aspect of ancestor

Genes annotated directly (1):
- SIP3: involved in, IBA

Further genes annotated to more specific terms (41):
FPK1, CAALFM_C307430WA, FAA4, MDM10, MDM34, CAALFM_C401140CA, NCR1, CDR1, TCB3, DNF1, CAALFM_C104340CA, FAT1, CAALFM_C603470WA, MDM12, MMM1, CAALFM_C407140WA, RTA2, CDR2, CAALFM_C107440WA, IST2, CAALFM_CR09620CA, OSH3, CDC50, DNF3, DNF2,
HET1, SEC14, CAALFM_C600890WA, VPS13, DRS2, PXA1, TCB1, CDR3, LEM3, CAALFM_C504420WA, CAALFM_C208060WA, CAALFM_C504050WA, CAALFM_CR04280CA, PXA2, CAALFM_CR01280CA, NEO1

GO term: lipid transport
The directed movement of lipids into, out of or within a cell, or between cells, by means of some agent such as a transporter or pore. Lipids are compounds soluble in an organic solvent but not, or sparingly, in an aqueous solvent.
Identifier: GO:0006869
Parent terms: is a transport; part of lipid localization
Child terms with annotated genes: fatty acid transport (4); phospholipid transport (23); sterol transport (5); intracellular lipid transport (9); lipid translocation (16); ceramide transport (5); glycolipid transport (3); intermembrane lipid transfer (4); lipid import into cell (2)
